Organism: Mus musculus
Source: miEAA, miRTarBase mature

microRNAs (33):
mmu-miR-1264-3p, mmu-miR-466i-3p, mmu-miR-466a-5p, mmu-miR-466f-3p, mmu-miR-466i-5p, mmu-miR-30e-5p, mmu-miR-669n, mmu-miR-466k, mmu-miR-542-3p, mmu-miR-17-5p, mmu-miR-876-5p, mmu-miR-466e-5p, mmu-miR-511-3p, mmu-miR-9-5p, mmu-miR-875-3p, mmu-miR-466l-5p, mmu-miR-129-5p, mmu-miR-466p-5p, mmu-miR-743b-3p, mmu-miR-3100-3p, mmu-miR-1187, mmu-miR-669f-3p, mmu-miR-466d-5p, mmu-miR-1198-5p, mmu-miR-362-3p,
mmu-miR-190a-5p, mmu-miR-467f, mmu-miR-1941-3p, mmu-miR-758-3p, mmu-miR-741-3p, mmu-miR-1958, mmu-miR-743a-3p, mmu-miR-329-3p

microRNA set: Zfhx3
